# NONHSAG006055

Organism: Homo sapiens
Source: miEAA, NPInter mature

microRNAs (6):
hsa-miR-216a-3p, hsa-miR-338-3p, hsa-miR-485-3p, hsa-miR-491-3p, hsa-miR-665, hsa-miR-6884-5p
